Organism: Homo sapiens
Source: Harmonizome dataset HMDB Metabolites of Enzymes
Set type: metabolite
Association: protein-metabolite associations by manual literature curation
Measurement: association by literature curation

Genes (34):
APOB, CD36, MGLL, MOGAT3, APOA5, CPT1A, PNLIP, MOGAT2, DGAT2, DGAT1, APOC3, CPT2, PLB1, APOE, CPT1B, APOA4, PNPLA3, LPL, PNPLA4, P4HB, CETP, PNLIPRP2, APOA1, LIPF, CES1,
SLC27A1, MTTP, LIPE, CEL, MOGAT1, LIPC, LIPA, PNLIPRP1, LIPG

Gene list: TG(22:4(7Z,10Z,13Z,16Z)/24:0/22:5(7Z,10Z,13Z,16Z,19Z))
Link: http://www.hmdb.ca/metabolites/HMDB54700
